GO term: RPB4-RPB7 complex
Species: Aspergillus nidulans FGSC A4
Database: Gene Ontology annotations
Description: A protein complex that cycles between the nucleus where it is part of the RNA polymerase II and the cytoplasmic mRNA processing body where it mediates the two major cytoplasmic mRNA decay pathways.
Identifier: GO:1990328
Parent terms: is a intracellular protein-containing complex
Aspect: cellular component
Evidence codes: IEA electronic annotation

Genes annotated directly (1):
- ANIA_01521 (DNA-directed RNA polymerase II subunit RPB7): part of, IEA
